# X-linked keratosis follicularis spinulosa decalvans

Organism: Danio rerio
Source: Alliance of Genome Resources disease annotations
Evidence codes: IEA electronic annotation

A keratosis follicularis spinulosa decalvans that has material basis in mutation in the MBTPS2 gene.

Associated genes (1):
- mbtps2 (membrane-bound transcription factor peptidase, site 2): implicated via orthology, IEA based on MBTPS2 (Hsa)

Identifier: DOID:0080754
Synonyms: keratosis follicularis spinulosa decalvans cum ophiasi; KFSDX
Parent terms: is a X-linked recessive disease; is a keratosis follicularis spinulosa decalvans
